abolished transcription from RNA polymerase II promoter
Schizosaccharomyces pombe, PomBase single-locus phenotype annotations

A cellular process phenotype observed in the vegetative growth phase of the life cycle in which transcription from an RNA polymerase II promoter does not occur. All genes, or a specific subset of genes, may be affected.

Identifier: FYPO:0003796
Synonyms: abolished transcription from RNA polymerase II promoter during vegetative growth; transcription from RNA polymerase II promoter abolished
Parent terms: is a abolished transcription during vegetative growth; is a decreased transcription from RNA polymerase II promoter during vegetative growth
Child terms with annotated genes: abolished transcription from CRE promoter (1)

Genes whose perturbation gives this phenotype (3):
- rst2 (DNA-binding transcription factor, glucose starvation sensing, Rst2): rst2delta (deletion, reporter gene assay) PMID:10982411
- thi1 (DNA-binding transcription factor Thi1): thi1delta (deletion, Western blot assay) PMID:16874521
- thi5 (DNA-binding transcription factor Thi5): thi5delta (deletion, Western blot assay) PMID:16874521

Further genes annotated to more specific terms (1):
atf1
